Set: PMC6128905-41467 2018 5692 MOESM8 ESM.xlsx-Sup Data 6-Supplementary Data 6--Genes Identified With Characteristics Similar To PIP5K1A PIP5K1A
Species: Homo sapiens
Database: Enrichr library Rummagene kinases
Study: PMC6128905
Set type: gene sets mined from supplementary tables of open-access papers
Resource: https://rummagene.com/

Genes (50):
PHLDB2, SLC39A6, SLC7A11, KIRREL1, MBOAT7, HYCC1, EFNB1, SLC5A3, STXBP3, VEZT, DEPDC1B, AAAS, SIRPA, VANGL2, CSNK1G3, NDUFAF2, LAMTOR1, MTM1, EPHA3, VTI1B, PTK7, PSEN1, ABHD12, STX3, MARCKSL1,
CNNM3, LRRC59, EFNB3, PKP2, MCAM, SLC30A5, FAM234A, PKP4, PHLDB1, SENP1, LYN, TULP3, DCUN1D3, SCARB1, PIP5K1A, WDR20, FLOT1, SLC23A2, ZDHHC18, CCNY, BMPR2, SELENOS, BRAF, CEP104, ZDHHC20
